GUCY2F
Homo sapiens, Harmonizome dataset Pathway Commons Protein-Protein Interactions

guanylate cyclase 2F, retinal. The protein encoded by this gene is a guanylyl cyclase found predominantly in photoreceptors in the retina. The encoded protein is thought to be involved in resynthesis of cGMP after light activation of the visual signal transduction cascade, allowing a return to the dark state. This protein is a single-pass type I membrane protein. Defects in this gene may be a cause of X-linked retinitis pigmentosa. [provided by RefSeq, Dec 2008] (NCBI Entrez Gene Database, 2986)

Link: http://www.ncbi.nlm.nih.gov/gene/2986
Set type: interacting protein
Association: protein-protein associations from low-throughput or high-throughput protein-protein interaction data
Measurement: association by data aggregation

Genes (444):
AAK1, AAMP, ACAT1, ACTA2, ACTB, ACTBL2, AGL, AGO1, AGO2, AHSA1, ALB, ALDH3A2, ALYREF, ANK2, ANKFY1, ARG1, ATG16L1, ATG3, ATG4B, ATG7, ATP5F1A, ATP5F1B, ATP6V1G2, AZGP1, BCL2L2-PABPN1,
C18orf32, C1QBP, CAD, CALR, CANX, CAPZB, CARM1, CCT2, CCT3, CCT6A, CCT7, CDC5L, CDSN, CHTOP, CKAP4, CKB, CLTC, CLTCL1, CPSF6, CSTA, CTPS1, CTSA, CUL3, DAP3, DAZAP1,
DDX1, DDX17, DDX21, DDX24, DDX3X, DDX5, DGAT2L7P, DHX15, DHX30, DHX36, DHX9, DLST, DNAJA1, DNAJC10, DOK1, DOK7, DPF2, DSG1, DSG4, DSP, DUT, DYNC1LI1, EBNA1BP2, EEF1A1, EEF1A2,
EEF1B2, EEF1G, EEF2, EFTUD2, EIF2AK2, EIF4A1, ELAVL1, ENO1, ENO2, EPRS1, EWSR1, EXOSC3, FAU, FLG2, FTO, FTSJ3, FUS, G3BP1, G3BP2, GABARAP, GABARAPL2, GAPDH, GARS1, GFAP, GM2A,
GPC6, GPI, GRWD1, GSTP1, GTF3C3, GTPBP4, GUCA1B, H1-10, H1-2, H2AC4, H2BC13, H2BC21, H4C6, HACD3, HADHA, HADHB, HNRNPA0, HNRNPA1, HNRNPA2B1, HNRNPA3, HNRNPAB, HNRNPC, HNRNPD, HNRNPDL, HNRNPF,
HNRNPH1, HNRNPH2, HNRNPH3, HNRNPK, HNRNPL, HNRNPM, HNRNPR, HNRNPU, HNRNPUL1, HSD17B10, HSP90AA1, HSP90AA2P, HSP90AB1, HSP90B1, HSPA1B, HSPA1L, HSPA4, HSPA4L, HSPA5, HSPA6, HSPA7, HSPA8, HSPA9, HSPB1, HSPD1,
HSPE1, HSPH1, HYOU1, IGF2BP1, IGF2BP3, ILF2, ILF3, IMPDH2, IPO5, IRGQ, JUP, KARS1, KEAP1, KHSRP, KRT1, KRT10, KRT13, KRT14, KRT16, KRT2, KRT24, KRT3, KRT31, KRT33B, KRT35,
KRT5, KRT6A, KRT6B, KRT6C, KRT71, KRT75, KRT76, KRT77, KRT78, KRT80, KRT82, KRT85, KRT9, KYAT3, LANCL1, LARP1, LGALS3BP, LIN7A, LRRC15, LUC7L2, LYAR, MAP1B, MARS1, MATR3, MCCC2,
MDH2, MIF, MOV10, MPP2, MTPN, MYBBP1A, NAP1L1, NAP1L4, NBR1, NCBP1, NEDD4, NEK9, NFKB1, NIPSNAP1, NIPSNAP2, NOC3L, NOM1, NOP2, NPM1, NUCLEOLIN, NUDT1, NUDT21, NUP210, NUP88, P4HB,
PABPC1, PABPC4, PABPN1, PACS1, PAICS, PAIP2, PCMT1, PDCD6, PDIA3, PDIA6, PDXK, PEBP1, PFN1, PFN2, PHB1, PHB2, PHGDH, PKM, PKP1, PLOD1, PLOD3, PLRG1, POLR2E, PPIA, PPP1CC,
PPP2R1A, PPP3CB, PRDX1, PRDX2, PRDX3, PRDX4, PRDX6, PRKCI, PRKDC, PRKG1, PRKG2, PRMT1, PRPF19, PRPF38B, PRPF6, PRPH, PSPC1, PTBP1, PUF60, PURA, PWP1, PYGL, RAB11FIP5, RAE1, RANBP2,
RANBP6, RBBP4, RBM28, RBM34, RBM39, RBM4B, RBMXL2, RCBTB1, RCN2, RFC1, RFC2, RFC4, RO60, RPL10, RPL10A, RPL10L, RPL11, RPL12, RPL13, RPL13A, RPL14, RPL15, RPL18, RPL19, RPL21,
RPL22, RPL23, RPL23A, RPL24, RPL27, RPL28, RPL3, RPL30, RPL31, RPL34, RPL35A, RPL36, RPL4, RPL5, RPL6, RPL7, RPL7A, RPL8, RPLP0, RPLP1, RPLP2, RPS10, RPS11, RPS13, RPS15A,
RPS16, RPS17, RPS18, RPS19, RPS2, RPS20, RPS23, RPS24, RPS25, RPS3, RPS4X, RPS5, RPS6, RPS7, RPS8, RPS9, RPTN, RRP1, RSL1D1, RTCB, RTRAF, S100A9, SDHA, SEC23A, SEC23B,
SEC24C, SERBP1, SERPINB3, SERPINH1, SF3B4, SFPQ, SLC25A3, SLC25A5, SMARCA4, SMARCB1, SMARCC1, SMARCC2, SMC1A, SNRNP200, SNRNP27, SNRNP70, SNRPA, SNRPB, SNRPC, SNRPD1, SNRPD2, SNRPD3, SNRPE, SNRPF, SNRPG,
SPTAN1, SPTBN1, SQSTM1, SRSF1, SRSF10, SRSF11, SRSF2, SRSF3, SRSF4, SRSF5, SRSF7, SSB, SSBP1, SSR4, STBD1, STIP1, STRAP, STRBP, SYNCRIP, TAF15, TARDBP, TBC1D2B, TCP1, TFG, TGM1,
TGM3, THOC6, TIA1, TIAL1, TMC1, TMEM160, TNRC6B, TOP1, TRA2A, TRAP1, TRIM21, TRIM28, TRIM45, TSLIG3A, TSR2, TTBK2, TUBA1C, TUBA4A, TUBB, TUBB1, TUBB4B, TUFM, TUT4, TXN, U2AF1,
U2AF2, UBA5, UBA52, UNC80, VIM, VSIG8, WBP2, WDR5, WDR62, WDR77, XRCC5, XRCC6, XRN2, YAE1, YBX1, YBX3, YWHAE, YWHAZ, ZNF638
